Relations of Homo sapiens ALMS1 in curated interaction databases, through Pathway Commons

ALMS1 interacts with AARSD1 (IntAct/BioGRID) [PMID 28514442, 33961781]; ACTB (BioGRID) [PMID 34079125]; ACTR1A (BioGRID) [PMID 34079125]; ACTR3 (BioGRID) [PMID 34079125]; AGPS (BioGRID) [PMID 34079125]; AMOT (IntAct/BioGRID) [PMID 24255178, 34079125]; ANAPC2 (BioGRID) [PMID 34079125]; ANKFY1 (BioGRID) [PMID 34079125]; AP2B1 (BioGRID) [PMID 34079125]; AVIL (IntAct/BioGRID) [PMID 28514442, 33961781]; BBS7 (IntAct/BioGRID) [PMID 28514442, 33961781]; BICD2 (BioGRID) [PMID 28718761]; BMI1 (IntAct) [PMID 34316702]; BORCS8 (BioGRID) [PMID 33961781]; BRCA1 (BioGRID) [PMID 26831064]; BTRC (BioGRID) [PMID 25900982]; C6orf141 (IntAct/BioGRID) [PMID 28514442, 33961781]; CDC16 (IntAct/BioGRID) [PMID 28514442, 33961781]; CDK5RAP2 (IntAct/BioGRID) [PMID 34079125, 35709258]; CENPJ (IntAct/BioGRID) [PMID 24613305, 26638075]; CEP104 (IntAct/BioGRID) [PMID 26638075]; CEP120 (IntAct/BioGRID) [PMID 26638075]; CEP128 (IntAct/BioGRID) [PMID 26638075]; CEP135 (IntAct/BioGRID) [PMID 26638075, 34079125, 35709258]; CEP152 (IntAct/BioGRID) [PMID 24613305, 26638075].
ALMS1 interacts with CEP192 (BioGRID) [PMID 22895009, 24613305]; CEP63 (IntAct/BioGRID) [PMID 24613305, 35709258]; CEP85 (BioGRID) [PMID 29395067]; CEP97 (IntAct/BioGRID) [PMID 26638075]; CFAP184 (BioGRID) [PMID 33961781]; CIT (BioGRID) [PMID 31586073]; CLTA (BioGRID) [PMID 34079125]; CNOT2 (BioGRID) [PMID 29395067]; CNOT9 (BioGRID) [PMID 29395067]; CNTROB (IntAct/BioGRID) [PMID 26638075]; CRYAA (BioGRID) [PMID 33961781]; CRYL1 (IntAct/BioGRID) [PMID 28514442, 33961781]; CYLD (BioGRID) [PMID 31762063]; DCP1A (BioGRID) [PMID 29395067]; DCTN2 (BioGRID) [PMID 34079125]; DEF8 (IntAct/BioGRID) [PMID 28514442, 33961781]; DHFR2 (BioGRID) [PMID 34079125]; DISC1 (IntAct/BioGRID) [PMID 31413325, 33961781]; DKK3 (IntAct/BioGRID) [PMID 28514442]; DNM3 (IntAct/BioGRID) [PMID 26186194, 28514442, 33961781]; DRC3 (BioGRID) [PMID 33961781]; DTNBP1 (BioGRID) [PMID 26186194]; DUSP16 (BioGRID) [PMID 33961781]; DYSF (IntAct/BioGRID) [PMID 23414517]; EIF6 (BioGRID) [PMID 34079125].
ALMS1 interacts with ENTR1 (BioGRID) [PMID 29395067]; ETV6 (IntAct/BioGRID) [PMID 35140242]; FBLIM1 (BioGRID) [PMID 33961781]; FHL2 (BioGRID) [PMID 33961781]; FTL (BioGRID) [PMID 33961781]; GAN (BioGRID) [PMID 26460568]; GARRE1 (BioGRID) [PMID 29395067]; GOLGA1 (BioGRID) [PMID 34079125]; GPRASP2 (BioGRID) [PMID 24778252]; GSK3A (BioGRID) [PMID 36779422]; GSK3B (IntAct/BioGRID) [PMID 29568061, 36779422]; GTF2IRD1 (IntAct/BioGRID) [PMID 26275350]; GUSBP5 (BioGRID) [PMID 33961781]; H2AC4 (IntAct/BioGRID) [PMID 30021884]; H2AC8 (IntAct/BioGRID) [PMID 30021884]; HAX1 (BioGRID) [PMID 32877691]; HDAC1 (BioGRID) [PMID 34709266]; HOOK2 (IntAct) [PMID 34882091]; HOOK3 (BioGRID) [PMID 28718761]; HSPA4 (BioGRID) [PMID 35271311]; HSPB8 (IntAct/BioGRID) [PMID 28514442, 33961781]; IKBKG (IntAct/BioGRID) [PMID 30561431]; IMPDH2 (BioGRID) [PMID 34079125]; KDM1A (BioGRID) [PMID 34079125, 34709266]; KIAA0753 (BioGRID) [PMID 24613305].
ALMS1 interacts with KIF14 (BioGRID) [PMID 31586073]; KIF20A (BioGRID) [PMID 31586073]; KIF23 (BioGRID) [PMID 31586073]; KRT18 (BioGRID) [PMID 34079125]; KRT19 (BioGRID) [PMID 34079125]; KRT38 (BioGRID) [PMID 33961781]; KRT8 (BioGRID) [PMID 34079125]; LACC1 (IntAct/BioGRID) [PMID 26186194, 27478939, 28514442]; LATS1 (BioGRID) [PMID 34079125, 35941108]; LATS2 (BioGRID) [PMID 24255178]; LIG4 (BioGRID) [PMID 22990118]; LURAP1 (BioGRID) [PMID 33961781]; LZTS2 (BioGRID) [PMID 29395067]; MAPRE1 (BioGRID) [PMID 34079125]; MED4 (IntAct/BioGRID) [PMID 25281560]; MEGF10 (IntAct/HPRD) [PMID 12421765, 14681467]; MKRN2 (BioGRID) [PMID 29395067]; MLF1 (IntAct/BioGRID) [PMID 26186194, 28514442, 33961781]; NAA40 (BioGRID) [PMID 33916271]; NCAPH2 (IntAct/BioGRID) [PMID 28514442, 33961781]; NDC80 (BioGRID) [PMID 34079125]; NFYC (IntAct/BioGRID) [PMID 35140242]; NIN (BioGRID) [PMID 28718761]; NINL (BioGRID) [PMID 28718761]; NUP155 (BioGRID) [PMID 34079125].
ALMS1 interacts with OC90 (BioGRID) [PMID 33961781]; ODF2 (IntAct/BioGRID) [PMID 26638075]; PCNT (BioGRID) [PMID 34079125]; PFN1 (BioGRID) [PMID 34079125]; PHF21A (BioGRID) [PMID 34709266]; PIK3R2 (IntAct) [PMID 28169297]; PIPSL (BioGRID) [PMID 33961781]; PKD1L2 (BioGRID) [PMID 33961781]; PLK4 (BioGRID) [PMID 24613305, 27872092]; POC5 (IntAct/BioGRID) [PMID 26638075, 35709258]; PPP4R1L (BioGRID) [PMID 33961781]; PRELID2 (BioGRID) [PMID 33961781]; PTGES3L-AARSD1 (IntAct/BioGRID) [PMID 28514442, 33961781]; PTK2 (BioGRID) [PMID 34079125]; PTPN23 (BioGRID) [PMID 34761192]; PXN (BioGRID) [PMID 34079125]; RABL2A (IntAct/BioGRID) [PMID 26186194, 28514442]; RCOR1 (BioGRID) [PMID 34709266]; RHOT2 (BioGRID) [PMID 32877691]; RNF214 (BioGRID) [PMID 29395067]; RNF43 (BioGRID) [PMID 34702444]; SAMD4B (BioGRID) [PMID 29395067]; SASS6 (IntAct/BioGRID) [PMID 26638075, 34079125]; SEPTIN10 (BioGRID) [PMID 34079125]; SFN (IntAct/BioGRID) [PMID 36931259].
ALMS1 interacts with SKAP1 (IntAct/BioGRID) [PMID 26186194, 28514442]; SKP2 (IntAct/BioGRID) [PMID 28514442, 33961781]; SPANXN2 (BioGRID) [PMID 33961781]; SRPK2 (IntAct/BioGRID) [PMID 23602568]; SSB (BIND) [PMID 15084396]; STAT4 (IntAct/BioGRID) [PMID 35140242]; STIL (BioGRID) [PMID 34079125]; SUZ12 (BioGRID) [PMID 27634302]; SWSAP1 (IntAct) [PMID 31665741]; SYNE3 (BioGRID) [PMID 34079125]; TFDP3 (IntAct/BioGRID) [PMID 26186194, 28514442, 33961781]; THSD4 (IntAct/BioGRID) [PMID 28514442, 33961781]; TIPARP (BioGRID) [PMID 35439318]; TJP2 (BioGRID) [PMID 34079125]; TNRC6B (BioGRID) [PMID 29395067]; TRIM25 (BioGRID) [PMID 29117863]; TRIM37 (BioGRID) [PMID 32908313]; TRIM52 (BioGRID) [PMID 33961781]; TRIM66 (BioGRID) [PMID 31753913]; TUBB4B (BioGRID) [PMID 35271311]; UNK (BioGRID) [PMID 29395067]; UPP1 (BioGRID) [PMID 33961781]; VASP (BioGRID) [PMID 34079125]; VCL (BioGRID) [PMID 34079125]; VIRMA (BioGRID) [PMID 29507755].
ALMS1 interacts with YWHAG (IntAct/BioGRID) [PMID 36931259]; YWHAH (IntAct/BioGRID) [PMID 36931259]; ZHX1-C8orf76 (BioGRID) [PMID 33961781]; ZYX (BioGRID) [PMID 34079125].